Gene group: Myosin heavy chains, class VII (MYO7)
Species: Homo sapiens
Database: HGNC gene groups
Description: The class VII myosins are characterized by the presence of two FERM domains in their C-terminal tail region
Identifier: HGNC group 1102
Parent terms: subgroup of Myosin heavy chains

Members (2):
- MYO7B (myosin VIIB)
- MYO7A (myosin VIIA)
